# Extraocular_muscle

Organism: Homo sapiens
Source: Enrichr library Jensen TISSUES
Set type: genes or proteins expressed in a tissue or cell type
Resource: http://tissues.jensenlab.org/

Genes (10):
A8K854, KIF21A, MYH13, MYH14, MYH15, NKX1-1, NT5C3A, PHOX2A, ROBO3, TSHR
